SSR4
Homo sapiens, miEAA, NPInter mature

microRNAs (9):
hsa-miR-129-5p, hsa-miR-149-3p, hsa-miR-193b-3p, hsa-miR-328-3p, hsa-miR-331-3p, hsa-miR-342-3p, hsa-miR-495-3p, hsa-miR-542-3p, hsa-miR-5688
